Organism: Homo sapiens
Source: Harmonizome dataset GO Biological Process Annotations 2015
Set type: biological process

Genes (24):
- CLEC6A (C-type lectin domain containing 6A)
- COTL1 (coactosin like F-actin binding protein 1)
- CTSG (cathepsin G)
- DCD (dermcidin)
- DEFA3 (defensin alpha 3)
- DEFA4 (defensin alpha 4)
- DEFA5 (defensin alpha 5)
- DEFA6 (defensin alpha 6)
- GNLY (granulysin)
- GPR15LG (G protein-coupled receptor 15 ligand)
- HAMP (hepcidin antimicrobial peptide)
- HRG (histidine rich glycoprotein)
- HTN1 (histatin 1)
- HTN3 (histatin 3)
- IL36RN (interleukin 36 receptor antagonist)
- JAGN1 (jagunal vesicle mediated transporter 1)
- LTF (lactotransferrin)
- MPO (myeloperoxidase)
- NLRP10 (NLR family pyrin domain containing 10)
- S100A12 (S100 calcium binding protein A12)
- S100A8 (S100 calcium binding protein A8)
- S100A9 (S100 calcium binding protein A9)
- SPON2 (spondin 2)
- TGFB1 (transforming growth factor beta 1)

Gene list: defense response to fungus
Reactions triggered in response to the presence of a fungus that act to protect the cell or organism. (Gene Ontology, GO_0050832)
Link: http://amigo.geneontology.org/amigo/term/GO:0050832
